Organism: Gallus gallus
Source: Gene Ontology annotations
Aspect: biological process
Evidence codes: IBA biological aspect of ancestor; IEA electronic annotation; ISS sequence or structural similarity

Genes annotated directly (3):
- CLU (clusterin): involved in, IEA
- HSPA8 (heat shock protein family A (Hsp70) member 8): involved in, IEA; ISS
- LAMP2 (lysosomal associated membrane protein 2): involved in, IBA; IEA; ISS

GO term: protein targeting to lysosome involved in chaperone-mediated autophagy
The targeting of a protein to the lysosome process in which an input protein binds to a chaperone and subsequently to a lysosomal receptor.
Identifier: GO:0061740
Parent terms: is a protein targeting to lysosome; is a protein targeting to vacuole involved in autophagy; part of chaperone-mediated autophagy
